# GCUGUCU

Organism: Homo sapiens
Source: miEAA, miRBase Seed family mature

microRNAs (2):
hsa-miR-626, hsa-miR-6876-3p
